Organism: Homo sapiens
Source: Enrichr library DisGeNET
Set type: genes associated with a disease
Resource: https://www.disgenet.org

Genes (10):
ITGA6, LAMC2, LAMB3, LAMA3, COL7A1, JUP, DSP, COL17A1, ITGB4, PLEC

Gene set: Oral mucosal blisters
